Disease: ectodermal dysplasia 4
Species: Danio rerio
Database: Alliance of Genome Resources disease annotations
Description: A pure hair and nail ectodermal dysplasia that has material basis in homozygous or compound heterozygous mutation in the KRT85 gene on chromosome 12q13.13.
Identifier: DOID:0111658
Synonyms: ECTD4; ectodermal dysplasia 4, hair/nail type; KRT85-RELATED CONDITION
Parent terms: is a autosomal recessive disease; is a pure hair and nail ectodermal dysplasia
Evidence codes: IEA electronic annotation

Associated genes (2):
- krt5 (keratin 5): implicated via orthology, IEA based on KRT85 (Hsa)
- krt8 (keratin 8): implicated via orthology, IEA based on KRT85 (Hsa)
